isolated cleft palate
Homo sapiens, Rat Genome Database disease ontology annotations

A cleft palate seen as an isolated malformation, distinct from cleft lip with or without cleft palate.

Identifier: DOID:0110213
Synonyms: isolated cleft palate, and mental retardation
Parent terms: is a intellectual disability; is a cleft palate
Evidence codes: IAGP association of genotype and phenotype; ISS sequence or structural similarity

Genes annotated directly (3):
- ARHGAP29 (Rho GTPase activating protein 29): IAGP from ClinVar PMID:25741868
- GRHL3 (grainyhead like transcription factor 3): IAGP from ClinVar; IAGP from ClinVar PMID:25741868
- SATB2 (SATB homeobox 2): IAGP from ClinVar PMID:25533962; ISS from MouseDO
